# Kurarinone

Organism: Homo sapiens
Source: Probes & Drugs

Targets (7):
- BACE1 (beta-secretase 1): biochemical pActivity 5.31
- DGAT1 (diacylglycerol O-acyltransferase 1): biochemical pActivity 4.96
- ESR1 (estrogen receptor 1): biochemical pActivity 5.34; cellular pActivity 5.78
- PTGS1 (prostaglandin-endoperoxide synthase 1): biochemical pActivity 6.22
- SLC5A1 (solute carrier family 5 member 1): cellular pActivity 4.98
- SLC5A2 (solute carrier family 5 member 2): cellular pActivity 5.77
- SOAT1 (sterol O-acyltransferase 1): cellular pActivity 4.96
